Transcription factor: DDIT3 (DNA damage inducible transcript 3)
Species: Homo sapiens
Database: ChEA3 tissue library, all tissues
Content: genes co-expressed with the factor in samples of this tissue

Co-expressed genes (300):
RP1-96H9.5, EIF1, RP3-407E4.3, AC023283.1, MRRFP1, RPS2P41, HERPUD1, MTND6P21, LETM1P2, RCAN1, RP1-161N10.1, CTD-2651B20.4, EIF1AD, RBBP5, TRIB3, SCG2, AC009502.1, PPP1R15A, SARS1, MAP1LC3B, ZFAND2A, PCDHB10, DDX3Y, RPSAP16, RANBP6,
PCYOX1, HSFX2, CYSTM1, C2CD4D, ATF3, MIA-RAB4B, SRPRB, HSPA5, PDXDC2P, SEC31A, OTUD1, IFRD1, SAT1, HMGN1P3, HBS1L, RBAK-RBAKDN, SPEN, DNAJC3, UFD1, TXLNA, GAGE12F, GAGE12G, SELENOK, ZNF16, CACUL1,
RIPK2, SSR4, HBP1, PRXL2C, BCL10, EIF2AK3, MIER1, EGR1, ANAPC4, RP11-720N19.1, SAR1A, RGPD5, ZNF165, TULP2, AC005776.1, TPI1, NXF1, XRRA1, SEPTIN14P19, SBDSP1, ENPP7P7, RP11-244H3.4, GEM, TMEM209, RP11-507K12.1,
FNIP1, C19orf67, BUD31, MED8, PGM3, TRIM26, IAH1, DUSP10, SRSF6, RRAGC, ARB2A, CWC25, RP11-490K7.4, EIF2S3, FYB2, TMED4, CDA, SESN2, RFPL4B, RP11-432M8.17, CD83, GDF15, MRPL40, SERTAD1, SEC22B,
NUP107, NFKBIZ, ZNG1E, MARCHF9, CYCSP10, RP11-432M8.11, CNOT9, RP11-366M4.19, SAR1B, C1DP4, FRG1HP, CEP95, C1DP2, BHLHE41, TRIM53AP, ZNF226, AC096921.2, MORF4L1P5, PRELID3A, EXOC3L2, CPA6, MIDEAS, ZBTB43, ZNF442, TRIM43B,
GADD45A, RAB21, BNIP3P11, SSU72L4, XKR3, ASNS, KMT2C, RP11-554D14.4, SSU72L5, SSU72L6, LAMP2, RP11-744K17.8, FASTKD3, CTC-543D15.1, SLC3A2, IRF2BP2, FAM76A, PRPF3, ZNF561, SSU72L2, C1QBPP2, ATG4D, NR4A3, RP11-432M8.8, TRIM43,
KCNIP4, JMJD1C, OSER1, SLC39A11, SERAC1, CTCFL, PDRG1, LBP, MYO3A, SLC41A2, ZNG1B, ZFX, TMEM208, CSNK1A1, PNP, NAA20, TTC8, LACTB2, NCAM2, ATP6V1G1, TUFT1, ZNF224, SQSTM1, EFNA1, REEP3,
HSPH1, CCDC158, THAP5, SULT1C4, ARF4, PRELID3B, RP11-123C21.2, TUBE1, UBC, RP11-44F14.1, HSPA9, TRA2A, BMS1P16, BTG3, LSM12, DNAJC2, UTS2B, SBDS, TENT5A, IER3IP1, TRIM49D1, TRIM49D2, PP2D1, ENPP7P8, TRIM53CP,
EAF1, ATP6V1E1, ERLN, OTUD6A, RP11-321E2.13, RP11-341D18.2, TASP1, TOB1, TRIM51BP, WHAMM, BRMS1, IER2, PARVB, FAM114A1, ABCC8, VSX1, MICE, PSMB4, ITGB8, TIMM23B, REDIC1, RP11-613F22.6, CTH, RP1-168P16.3, GLOD5,
RP11-551L14.4, G6PC2, KLF6, SPP1, CHAC1, SMIM29, RP11-16E23.4, TMEM50B, SPCS1, HOXA13, RBM25, STEEP1, FRG2C, TMEM35B, SSR1, ZNF568, NKIRAS1, HSD17B14, NUDT19, RIN2, HS3ST3A1, IFT20, KSR2, NBPF26, MRRF,
DDX50P1, ATP6V0B, SLC30A7, CH17-5A7.1, ZFAND1, ORC5, TGIF1, RP11-460G11.2, EIF1B, COX7A2L, FXYD2, CLLU1, ASB14, OCLN, CH17-472G23.4, FTL, UBE2B, FRG2B, ARL1, RAB33B, GAD1, DSCR8, NDUFA1, ZNF280A, CCDC174,
TRIM49C, USP29, JAGN1, GRAMD2B, SETP10, VPS13B, RP11-437B10.1, RP11-611O2.2, H3-3B, CDK2AP2P2, C1orf52, ODC1, CSAG1, BLZF1, TSPYL1, FBXO17, PSMG3, PLEKHB2, BNIP3P40, CHP1, SCGN, DEDD, RP3-391O22.3, LRIF1, FADS6
